long-chain fatty acid metabolic process (GO:0001676)
Caenorhabditis elegans, WormEnrichr library Coexpression Predicted GO Biological Process 2018

Set type: genes predicted for the term from their co-expression with genes already linked to it

Genes (200):
cpr-9, spp-5, bre-3, pmt-2, asp-4, asm-2, lonp-2, col-42, fat-6, aex-1, spp-1, F32H5.1, F11F1.1, hen-1, dach-1, cyp-33C9, C49C3.9, R07E3.1, cpt-3, cnnm-2, R07E3.4, sptl-1, aagr-1, cyp-33E1, pbo-4,
apy-1, pck-2, thn-2, acs-1, osm-11, C31H5.6, Y32F6A.5, ipla-1, Y18D10A.23, slc-17.6, cpt-2, Y51A2D.13, gcp-2.1, fat-5, gpd-2, pyk-2, swt-1, kynu-1, bcat-1, Y105C5A.24, cyp-33C7, ldp-1, glc-1, clc-1, srdh-1,
F35F10.1, sek-4, fat-4, tbc-14, cdr-2, coq-1, B0303.11, T25B9.9, R09F10.1, srp-6, sod-3, twk-1, gcy-28, elo-2, amt-1, txt-11, bas-1, itr-1, cyp-34A5, pgp-3, lipl-4, cyp-35A2, gpdh-2, acl-12, tdo-2,
vglu-3, pgp-11, psd-1, C01B10.3, spl-1, fce-1, hacl-1, AC3.5, ctl-2, nlp-40, Y32F6A.4, rle-1, vha-6, gon-2, prel-3, lys-2, Y51B9A.9, lys-7, fshr-1, zipt-2.1, cpl-1, pgm-1, K12H4.7, nhr-80, elo-5,
abhd-3.2, bckd-1B, acly-1, cyld-1, tmem-135, cyp-34A2, Y4C6B.2, nex-1, asp-2, fat-1, acox-1.4, bre-2, nhx-4, gba-1, tpi-1, lys-1, Y7A5A.1, gta-1, elo-1, F26A3.4, asp-6, hizr-1, hzl-1, D2030.2, glna-1,
cgt-2, rme-1, fat-2, alh-8, acl-7, pmt-1, nas-5, cyp-34A9, ech-7, kgb-2, cpt-5, tbh-1, Y40H7A.10, swt-6, cpr-3, klf-1, gob-1, R11F4.1, lipl-5, emb-8, asp-3, lgmn-1, aman-3, drd-1, nrf-5,
cpr-6, K08D8.5, asp-5, F56F10.1, spl-3, cat-4, cpr-1, acy-4, gsy-1, R08F11.1, T04A8.7, abt-4, smf-3, nmrk-1, nstp-2, Y47G6A.5, ctsa-1.1, pcp-1, B0395.3, sulp-7, smp-2, sulp-2, cyp-33C3, asp-17, ttm-2,
ftn-1, catp-7, dhcr-24, K07E3.4, elo-6, abhd-3.1, twk-5, F09G2.1, aagr-2, catp-3, gba-4, nspg-6, mdh-1, ncr-1, gpd-3, slc-17.4, R02F2.8, clec-218, sma-10, oatr-1, cyp-34A8, cept-1, nekl-2, pod-2, F35C8.5
